# embryonic/larval olfactory receptor neuron

Organism: Drosophila melanogaster
Source: Alliance of Genome Resources curated wild-type expression

Any olfactory receptor neuron of the larva.

Genes expressed here (4):
- Gyc89Da (Guanylyl cyclase at 89Da): (third instar larval stage, in situ reporter) PMID:21350862
- Orco (Odorant receptor co-receptor): (larval stage, in situ reporter) PMID:19502424; (embryonic stage 17, in situ reporter) PMID:23055825; 2 more
- Lim3 (Lim3): (embryonic stage 17, in situ reporter) PMID:23055825
- acj6 (abnormal chemosensory jump 6): (embryonic stage 15, in situ reporter) PMID:23055825; (embryonic stage 16, in situ reporter) PMID:23055825

Further genes annotated to more specific terms (24):
Or13a, Or1a, Or22c, Or24a, Or30a, Or33a, Or33b, Or35a, Or42a, Or42b, Or45a, Or45b, Or47a, Or49a, Or59a, Or63a, Or67b, Or74a, Or82a, Or83a, Or85c, Or94b, ppk10, ppk13

Identifier: FBbt:00007388
Synonyms: larval odorant receptor neuron; larval olfactory receptor neuron; larval olfactory sensory neuron; larval ORN; larval OSN
Parent terms: is a olfactory receptor neuron; is a embryonic/larval sensory neuron; is a larval PNS neuron
Child terms with annotated genes: olfactory receptor neuron of dorsal organ (24)
